supraspliceosomal complex
Homo sapiens, Harmonizome dataset COMPARTMENTS Text-mining Protein Localization Evidence Scores

Multicomponent complex of RNA and proteins that is composed of four active spliceosomes, termed native spliceosomes, connected to each other by the pre-mRNA. The supraspliceosome is the nuclear machine where the pre-mRNA processing takes place, like the 5'-end capping, 3'-end cleavage, splicing and editing. (Gene Ontology, GO_0044530)

Set type: cellular component
Association: protein-cellular component associations from automated text-mining of biomedical literature
Measurement: association by text-mining

Genes (32):
OR4C6, DNAI4, TASOR2, ZNF263, ST18, RBMY1F, CABP4, ZRANB2, SPATA13, RBMY1J, RBMX, ACAP1, RBMY1A1, RBM14, RBM4, SRSF5, NCBP2, SMARCC2, CAPN10, SALL1, DGCR8, SRPX2, HNRNPDL, PPEF1, HNRNPC,
ZP2, DROSHA, GRIA2, SMN2, MCM7, WT1, ADA
